Organism: Homo sapiens
Source: Harmonizome dataset CTD Gene-Disease Associations (part 3 of 3)
Set type: disease
Association: gene-disease associations by manual literature curation
Measurement: association by literature curation

Genes, continued:
EIF4A1, GAS1, TRIAP1, GCNT1, SULT1D1P, TMC5, CLINT1, KIFC3, CLSPN, CTBP1, MAN1A1, TMCC1, PITPNA, ZHX2, TAF9, RUFY3, INPP5D, DCAF11, NSFL1C, EZH1, ASGR2, EIF1AX, ERC2, FBLIM1, GTPBP4,
PSCA, EEF1E1, WLS, RAP2B, SBNO1, BACE2, N4BP1, SEPTIN9, LDHD, QPRT, PLPPR1, HDHD3, ELAVL2, PPP2R5A, TMEM98, CYB561, PLCB3, POU2F2, CARMIL1, GPHN, HP, GJB1, TMSB4X, BCL2L2, ANXA6,
OXTR, SIK1, LAMA3, GNRH1, YES1, TESC, HLA-A, TLE5, SMARCC1, ARL3, GLG1, PTRH1, DAPK2, PRKCSH, CLIC5, ATOSA, SMYD3, HSPB3, LRIG3, FAF1, SBK1, USPL1, PFKFB2, SGCB, MYL6,
GNAL, PHEX, H2BC12, GFI1, CORO1C, FABP6, PEX19, HYAL1, EHD2, BTC, ASF1A, SLC5A2, TAOK1, SCARA5, SNRPN, PRKAG2, E2F2, MAX, DVL1, CDS2, SIVA1, RPS27A, SLC48A1, TMEM43, RPL27,
SEMA4D, PIP5K1B, AIF1, H3-3B, FUS, HSD17B10, GRM1, GNAQ, PSMC2, IFITM1, GINS2, FMO2, PDYN, NACC1, CYTH4, HBE1, OMG, MRPL55, CCDC106, SORCS3, HVCN1, MRPS24, MIA3, CLHC1, NMRK1,
LANCL3, PRDM13, DIMT1, COL26A1, DCUN1D3, RWDD1, NVL, RASL10B, CPED1, CTU2, SCYL1, UBXN4, RING1, USP44, ANKRD50, CAMLG, DPM3, ZNF784, CBFA2T2, TMX3, MSANTD3, FAF2, MCPH1, TMEM79, NAXE,
TMEM192, COMMD8, FAXDC2, DNAJB4, ESRRA, IGFALS, FHIT, ATP1A2, ITGB3, LYAR, SAMD4A, SLC38A3, SEC14L2, CCL24, C5AR1, MT1L, GALT, NPDC1, PEG3, P2RY6, GASK1B, PLEKHO1, SEM1, HAGH, ADCY2,
MUC4, FJX1, TRERF1, IPO4, RHBDF1, NIPSNAP1, DIDO1, CA4, RGL1, HSD3B7, COBL, AGTRAP, TBL1X, TSPAN5, YWHAG, NFATC1, TRAF2, NQO2, FDXR, TLR3, IL13RA1, LAMP2, TNS1, C5, SLC17A7,
SCHIP1, PPT1, MPC1, ANAPC1, DOCK9, WDR4, HNRNPD, HNRNPF, QDPR, PSMD7, TOB2, GGPS1, MACROH2A1, ATP5ME, PDCD2, DLG5, PIK3R2, HLA-DMA, TMED10, NKD1, ITIH5, CIT, TNIP1, DSG2, MATK,
SUV39H2, PLIN1, TREM2, FA2H, COL4A6, MEG3, FAR1, ARID2, ACP1, PTPRN2, TBC1D8, RPS4X, RPL24, SGO2, WSB2, RFTN1, SH2B3, NDUFV1, ENTPD7, MIR134, GPR83, TMEM160, SLC35F3, RBAK, WDR41,
NRK, THADA, NANP, RPRD1B, TMEM88, GALNT17, APOBR, WDR54, ATG14, MAP7D2, EPS8L3, SCGB3A1, RIT2, KNDC1, CISD2, PIGH, IL1RAPL1, ALKBH5, TOX4, COASY, MIOS, MINDY3, UBA6, HSPBP1, GALC,
TSFM, LONRF1, TM4SF5, LRRC8E, ZBTB14, NCLN, GPR87, PDIK1L, NEURL2, PSMB3, DCLK1, IRAK1, CLDN3, ZFHX4, PCYT2, BRD8, OGFRL1, ATP6V0C, EPN2, RCC1, PDE10A, MMP15, PRPS2, NMU, TIMM8B,
FLI1, EHD3, DNAJC9, MLLT3, IRF2, SERTAD2, RPL21, SPRY1, GJC1, SEC14L1, DARS1, POLE3, PIP4K2A, PDGFRL, AP1S2, FGF13, CREB5, PBX2, SLC44A1, PEMT, STK17A, RPS14, SASH1, PANK1, PAWR,
XPC, POLB, TRAF1, SHH, CD63, ANLN, CRABP2, PSMA4, UBE2I, HTR3A, NRAS, GSTA5, VMO1, EVI2B, WNT2, AOC2, WIF1, GTF2H5, HS6ST1, SH3GLB1, SYNPO, DAB1, YRDC, CCAR1, ZFPM1,
PCP4, ARHGAP22, NEK4, PRP4K, SCLY, ACKR1, TIMP4, PAFAH1B3, TTC36, AHSP, ST8SIA4, GMPPB, CORO2A, GNG10, ROBO2, SP7, SEMA5B, TNFSF13, EHD4, SUCLA2, RELL2, TIMM23, SRI, FRMD6, OAS2,
MBD2, RAB11A, CATSPERD, MT-CYB, DTX4, RB1CC1, TATDN1, BARX2, IQGAP3, VASN, SEC63, GSDMD, LY6G6C, CHCHD7, TEAD3, DENND1A, TEKT1, HHAT, FLVCR2, ARL6IP4, GRSF1, NUP62CL, DUS1L, DHRS1, THSD4,
IMP4, FREM2, DUSP12, EXOG, CCDC116, MYL10, IFT56, TRAPPC1, MRPS23, FNIP2, SLC7A6OS, TMEM87A, HEXIM2, LIN37, YLPM1, SLC25A44, MED24, PM20D2, RNF181, USP45, USP42, PTGER2, SLC6A4, MLH1, PTPRC,
STS, NCOA1, RAB5A, ASAH1, JAM2, POSTN, ATR, S100P, G3BP1, ADCY9, MEIS2, CTSZ, VAV2, ABCB6, SPRED2, LRPAP1, PMS2, PALS2, CRYAA, TBC1D4, COL15A1, ACP7, SFXN4, WFS1, DMGDH,
RBM12, DNM2, BCKDHB, CREBRF, CLOCK, FOXC1, HAT1, PRR32, OR2K2, TP53I13, NXNL1, ZNF773, KRT28, FMC1, TEX11, GAMT, PAPSS2, PLK3, CA9, FGFR4, SLC6A8, MVP, INHBB, DPP10, MMP28,
OBI1, MACROD2, GPC5, FUOM, USP12, USP11, ILDR2, GARNL3, PCP2, RABGGTA, GBA2, ACAD10, ACRBP, CNTN2, DHX35, ANKRD40, GPRIN3, RNF5, WDR5B, ARHGEF15, PAX5, INSM2, PLEKHG1, TMEM229B, BAZ2A,
COG7, METTL5, ATP23, MSMB, CHMP5, GCGR, PLAC9, FAHD2A, RNF126, CBX7, TBC1D17, LRRC49, APBA1, NPAS2, TESK2, ESF1, JMJD1C, KLHL26, XPO4, LUZP1, B3GALT1, ALYREF, TSEN15, PPP4R3A, CYTIP,
CD276, ATP13A4, LTBP4, POLR2J, DTX3, PCBP3, ITPRIP, ARL8A, RPL7L1, MAGI1, INPP1, LRP4, MAN2B1, KLHL21, NDUFB2, TIMM9, GFPT1, PDE3B, DEPDC1B, NFE2L3, PTER, AGL, DAD1, ELOVL1, CDV3,
PAH, AXL, IL12A, NFAT5, APOA2, FTL, RUNX1, IFNGR1, SLC14A1, TNFRSF8, DCBLD2, PLEKHA6, SLC9A3, ACE2, CLEC10A, LPCAT1, TUBA1C, PKIB, BAIAP2L1, PMM1, IER5L, LPXN, COMTD1, PITX2, ABCF2,
TIMM17A, DEFB1, TAF9B, FAM13A, ECE1, ERP29, SMAD4, GABRB3, LTB, RETNLB, ANKRD34A, SIRPB1, B3GAT2, SERPINB3, CTSV, RNASEH2B, GPKOW, ARHGAP21, DRC3, HS3ST2, MTHFSD, CLEC5A, NDUFA8, ATP5MK, HES3,
KLRD1, CEP63, IL11RA, FABP9, LRFN3, DNASE2B, COG5, RNF187, SNRNP35, NEURL1, CEP164, ZBTB7B, COL9A1, GOLGB1, KCTD20, TMEM65, TMEM68, SALL2, HOGA1, MPV17L, ZFAND2B, EDA2R, SECISBP2L, TFG, TMEM108,
MRPL40, FRS2, ZMYND19, AKAP11, LRRFIP2, OMA1, GXYLT1, PPP4R4, SSH2, WWC3, NUDT19, GTPBP6, HAPLN4, NOL7, CFAP20, CCDC69, HPDL, GGNBP2, ATP6V0E1, DPF3, SGSM2, COG3, MTMR14, SLC35A3, WDSUB1,
FASTKD5, DOK3, PRELID3B, MTFP1, CEACAM6, SEMA4F, CPN1, CLMN, SCN1A, PPIC, PRPH, MAP3K12, ATIC, IL13RA2, ALDH1L2, KIF4A, MAP2K7, PRPS1, CHD2, TUFT1, AMD1, NEU1, HGD, PCLAF, CPNE8,
TENT5A, KLF11, PYCR1, GNAI3, TOR3A, CBFB, RAI14, TSPAN7, PSMB5, LRP1, HK1, FGF9, RTN4, RCAN1, PLA2G5, EPHA1, CRHR2, SERINC2, BDH2, CYP2J2, PIAS1, ANK2, ABCA5, LGR4, IFI6,
POLQ, DYNC1H1, KALRN, SLC25A13, CXCL16, PRKCQ, PEA15, UCK2, AGTR2, VASP, ART5, BMS1, PSD, NDFIP1, MMRN1, CYBRD1, TIMMDC1, SLC9A8, DPY19L1, FBXO24, EPB41L5, SERF2, ACTR3B, EXT2, ZNF274,
ZNF148, HSCB, SNAPC5, PACC1, SLC7A9, KEL, PRR15L, CRYBG3, DLG2, LRIG2, LYZL1, FAAP100, EMC3, TMC7, FBXW5, SBNO2, NDST2, ADCK2, NIPSNAP3A, ESS2, NECAB2, PDE6D, GPR75, VPS4A, STRN4,
UBN2, MAN1C1, CRCP, POGK, ANKMY2, THNSL1, CCDC25, CST8, RAB40C, GAL3ST1, TTYH2, DAZAP1, ZC3H3, NLRX1, SLC43A2, SLC44A3, DCTD, SLC30A9, PTGR3, RTN2, HEATR3, ZNF207, MIRLET7G, KHDRBS3, ZRANB3,
PITPNM2, MAPKAP1, NARS2, ANAPC11, SF3B5, ASPNAT, ADPRS, CHMP4A, DUSP28, TRABD, ATAT1, ANGEL1, PAX8, HINT1, RAB27B, ERCC6, YBX3, SLC4A7, MYCBP2, F12, STARD4, CD3D, ZAP70, CTNNAL1, GPR137B,
ATXN1, SERP1, PTPRE, IFIT3, CUL3, POLR2A, S1PR3, BZW1, YAP1, KLK3, OLR1, IRF3, TDG, SCN1B, NECTIN3, HNRNPR, SLC6A12, HPD, RABGGTB, CD82, TARDBP, TPR, ATP1A3, UTRN, LGALS2,
NUDT4, DNASE1L3, ATP6V1B2, PAK2, NDUFAB1, GABARAPL1, PDE4A, RASSF1, CSRNP1, MIR26B, C1QTNF3, ARVCF, ARTN, SLC38A9, TEAD2, WAPL, VWA1, HOXD3, ESYT1, ABHD17A, CTNS, HSPB9, GSAP, PUM2, PTPN9,
SEC16B, SGCG, ABCA2, SURF6, ACY3, CDK18, MRPS34, PLEKHM1, SEC24B, STX8, ISCU, KCNIP4, SENP2, RPL23A, PQBP1, UTP15, MIR222, OVGP1, PYCR3, CRLF3, CLEC3B, BBS7, ARHGAP19, DLK2, MAGIX,
FKBP7, MEGF10, PHF20, LRRC1, SNCAIP, SAMD8, POLR3E, MKRN1, LEPROT, MEPCE, UBAP2L, THEM4, EIF3F, CBR4, SPAG1, ADH6, ABI3BP, S100A2, CYTL1, CANT1, GMFG, SNX3, EML1, VEPH1, EIF2AK1,
PIGK, TRHDE, CCDC93, COG6, OVOL1, TRIP11, STAC3, NDUFB11, PTX3, FKBP1B, SOS1, HOPX, TMED2, CD53, SYNE2, RHBG, PRKAR1A, ETNK1, TPMT, TRPV2, LBH, CHGA, NUDT1, ATXN3, ADAMTS5,
ZYX, ARHGAP18, LAMA2, PROX1, IL1R1, CD40LG, CACNA1D, AEN, SLC4A2, ACBD3, SGK2, GALE, MID1IP1, ACTR3, FTCD, SLC15A2, AJUBA, SLC67A1, SUMO1, STAT5A, ISY1, MCTS1, PTTG1IP, SHOX2, LRRC47,
TAF5, KIF26B, IGDCC4, SOST, KMT5A, ZBTB24, CAMSAP2, TDRD3, ASPN, HYAL2, CTRC, SNX29, SNAPIN, USP49, USP4, CHST8, RSPH9, GTF2H3, SYNGR2, SNRNP200, MIR15A, RMDN2, HELQ, HSD17B8, MRPS16,
NEGR1, TLL1, COIL, APOF, ZHX1, TBPL1, TMEM150A, FITM2, TBCEL, AGPAT1, VPS37B, P3H2, SNRNP70, TP53INP2, CHML, DAB2IP, SDF4, MYCT1, NOL6, OSBPL7, RTN3, RELL1, S100PBP, ST8SIA3, DIPK1A,
CLTA, HYI, HMCN1, KCNG1, POLR2E, NHLRC2, FAU, ARMC10, WBP1L, TMEM40, MGAT4B, POMGNT1, IGBP1, RARB, ALDH6A1, ISG15, TSGA13, ABHD13, MLIP, FRMPD3, CDK5R1, MAGEB16, MAMSTR, PCDHA8, POM121L2,
EHMT2, C1QBP, PLAA, TFAP2C, APOM, MAPK12, NOP56, NLRP2, NWD2, WNT8B, ACTL7B, RDH11, MTHFD1L, NUDT7, TKTL1, NPPC, TMPRSS11A, KDM3A, SYNJ2, CCZ1, ICE2, TLR7, L1CAM, TMEM179, ZSCAN30,
UPK3B, MDGA2, NOL12, MEIOB, ATMIN, ZFP1, TRMT1L, FBLL1, TMEM268, H4C3, SLC22A9, NISCH, GULOP, PIK3CG, CCR3, RNASEH2A, GULP1, SLC19A2, BCR, ATG16L1, DAXX, OXCT1, RPS6KA2, CCT6A, SLCO3A1,
PCOLCE, COX7C, IRF6, CD48, RSRP1, PPP1CB, PELI1, ELOVL2, LTN1, CERS4, UBE2D1, H3C1, STOX2, PAQR7, KIF11, RIOK2, SNX1, GNL2, LCMT2, ING5, SLC12A2, VWCE, GGTA1P, LPCAT2, TTC27,
LRRN1, IFT70B, LSM5, IGSF3, AHI1, PCDH19, CLDND1, ATAD1, GLOD4, KLHL2, CUEDC2, OCRL, CCL27, MRPS26, MRPS25, RASGEF1B, GABPB2, NIFK, CBFA2T3, CYP20A1, FER, GPAT4, RANBP10, TFCP2, SLFN5,
CCDC82, RNF38, RAC3, GNPNAT1, ATN1, NCBP1, P3H3, TMEM14C, PLPP5, SNRPG, ANKHD1, CCDC92, GDF11, TMEM41B, CASP14, TBC1D2, TAF12, SEMA4G, PDS5B, CLDN14, ZNF652, CTSF, QRSL1, RRP15, HERPUD2,
MICAL1, TMEM42, VGF, PLOD3, NSD2, MRPS6, AFF4, RGCC, CREG1, PLPP1, SERTAD1, VAT1, NFATC3, MMUT, FXYD5, CCR5, SLC25A51, MIR17HG, KCTD14, KCNK3, PLA2G4C, COL22A1, EXOC2, MYL3, EIF1AY,
KLHL28, DACH1, CDH7, ZCCHC8, UACA, CDC42BPB, RDH5, RASA2, MT-ND2, PABIR2, TRIM6, RPAIN, KIFC2, SEC14L4, SUCNR1, HSPA13, SCFD1, MAT2B, MANSC1, ACBD5, MECR, EPDR1, XPR1, PUS7, ACAD8,
UBASH3B, DERL2, EFS, MYO1F, ABHD14A, USP53, MDFIC, HAUS4, PPP1R1C, DPAGT1, PRPF31, SOX3, ABCC9, GOLGA3, SF3B3, PIGQ, HINT3, GABRB2, MRPL1, STXBP5, HAP1, DYM, APOLD1, MRPL30, TSPAN1,
PELI2, PHF19, CHST1, HFE, CBX5, GART, ATAD2, RARRES1, KLHL29, SEC61B, RAD23A, CCS, MCUB, RASA1, TUBA1B, CRK, RUNX3, SHISAL2B, TM7SF2, FUT8, MRGPRX2, SNHG14, ESRRG, CCDC70, GBX1,
RPP25L, LIN28A, PXYLP1, SLC47A2, SIT1, PIANP, MBOAT4, LRRC32, DNAJB8, TSPEAR, KSR2, DPH7, CMTM5, PRND, ETFBKMT, EMC10, GTF3C3, IPPK, COX14, RABL2A, ELFN1, MIDEAS, SDK2, LONRF2, CEP19,
PCDHB7, CCDC66, GALR1, B3GAT1, SYT7, CRYZL1, MIR155, NUP93, STARD5, REM2, FBXO2, APTX, LMO1, SEC61G, GUCA1A, ERI2, FAR2, NUBPL, DNMBP, METTL1, BNC2, LDB2, FKBP2, GPX8, OGFR,
EPB41L3, RABGEF1, DMRT2, CHST11, RNF125, PKIG, BCOR, NEDD1, PCMT1, NOP53, MYF5, RND2, LLGL2, TSPAN33, PDCD6, WDFY1, LPAR6, ITPKC, GALNT11, KIRREL1, REEP1, UQCRQ, RASEF, SLC66A1, LETM1,
SLC49A4, DBNDD2, ANKRD46, TENM4, DDX20, NAPG, CACNB4, ARSG, NXT1, TMEM63A, MYEF2, GABRA3, IL17RA, TSGA10, HOMER3, NXPH3, MNT, LIPH, USP25, WIPI2, RPL22L1, STK40, PLEKHO2, PTP4A2, TMEM38B,
MRPL33, TMEM116, ASB9, IKBIP, SPCS3, IFNB1, HSPA6, PECR, RPA2, AGRN, AGO2, GPRC5A, SPRR1A, HBA1, RDX, PSMC3IP, CADM1, STAT4, ARPC1B, AQP7, KRT14, FBLN5, ALOX12, SRSF5, CLDN5,
CALU, IFI27, SOX18, NDUFS1, CDK7, CHRNA7, CSHL1, LIN7C, CRIPTO, TC2N, MTM1, HK3, TP53I11, CAMTA1, ATL1, XCR1, NSG1, HUNK, ZFYVE16, OSBPL10, FBXL4, EPHB6, NCK2, MYO1C, BET1,
UBE2W, LILRB3, MRPL45, XPNPEP2, NDUFS7, NAAA, STK25, GINS4, STYX, MFSD1, SPRR2A, ADAM15, NDEL1, KLHDC3, EED, PSMG1, BPNT2, TMED4, HEG1, CTNNA2, PMM2, CCDC6, RBKS, CGN, NDUFAF4,
DENR, MPP1, FAM110C, TPCN2, RPL34, STK3, UBE2M, TRAFD1, BTK, PLIN3, CFL2, AIP, SLC22A17, E2F4, LRP10, MSRB2, MOB3B, TRMT6, STK24, MIS18BP1, RBMS3, UBE2E2, ATG3, MIPEP, MLX,
CAPN7, ST6GALNAC5, ABL1, PDX1, DCT, HPN, HLA-B, CRISPLD2, MT1H, SLC5A3, ETFB, LASP1, MBNL2, CACNA1G, NEDD4, APLP2, ANKRD37, MMP8, FLCN, ATF1, CCT3, SLC22A12, CLEC1B, MYRFL, TRIM10,
PLA2G2E, CRYBB2, PSMD5, CNPY1, GTF2A1, ZFAND6, TBATA, CCDC85C, RALYL, ZNF507, YTHDC1, PRRG3, UNC80, DLEU7, GBP6, VPS13D, ASTN2, INSL6, CDK2AP1, NAA50, MTPN, MAGOH, TTI1, ZC3H13, ICMT,
TMEM107, MGAT5, ZBTB1, M6PR, POPDC2, SSPN, EYA1, NABP2, SDAD1, EPHB4, GABARAP, API5, CLCN7, QTMAN, UNC45B, TMEM63B, SULT1A2, NUDT5, SIKE1, AFM, C4A, BYSL, UHMK1, CLNS1A, ACTRT2,
ARFGAP1, UBAP1, PHLPP2, PIK3AP1, CNMD, ZCRB1, KNOP1, PPP3CC, MARK3, BLOC1S6, CTSA, RNF208, COPS4, HCFC1R1, LIG3, DNAJC22, CLN3, PXK, MDN1, FAM199X, SH3GL2, SESTD1, NEUROG2, RAB21, SHISA5,
TNFAIP1, TXNDC5, SMAP2, BPGM, VPS45, SSBP3, CGNL1, SOCS6, RAB36, PDE4C, DNAAF10, SPNS1, C11orf52, JOSD2, CFAP97, IL1RAP, CCL1, SLCO1B3, AZIN1, TAGLN2, CS, JAG1, APLNR, SYT4, NIPAL2,
DPYSL2, PAEP, CALCR, CSF3, SPATA13, KYAT1, SLC23A2, EPG5, RAD51C, TAF7, ATXN10, KAZN, TRPM6, MAPK8IP3, C4BPB, RNF146, PRDX5, EMCN, MAS1, LARP7, BSG, DUSP11, SLC16A11, RYR1, RYR3,
DNM1, NDUFC2, PDPK1, SRGAP2, FBXO21, NDN, METAP2, ABCA8, PPP2R2D, MYH3, STAT2, ADCY1, TMEM33, RASGRP2, RPS21, CBX6, FBXO31, LAD1, CHAC2, ARMCX2, CLCA2, CEP170, MAP4K1, ITPA, FGF4,
SH3GL3, STEAP2, CHD1, CDK19, PRPF40A, SMIM3, YKT6, EBNA1BP2, ARHGEF12, RO60, AP3D1, RIPOR2, NANOS1, BNIP1, RBM15, WDR36, IL27RA, ABHD12, LEAP2, RSU1, CD38, ISYNA1, H2AZ1, PYGM, SFTPC,
CNN1, KMT2A, GLA, HPSE, KCNA2, MIA2, KCNJ12, ABTB3, COBLL1, SORBS3, DSE, CR1L, HOXD1, IRAG2, MT1M, GALNT2, OTX2, DGKG, GCSH, SLC6A1, TUBE1, SELENOS, BRCC3, LECT2, NUP37,
KRT80, EIF4H, VPS13B, MPHOSPH6, MCCC1, DEXI, PDZRN3, MS4A7, MUCL1, GNL3L, OLFML1, STK38L, TCEA2, CHFR, HSPB2, BAG5, RAB3IL1, GDPD1, NAE1, CACNG7, NFX1, CD22, GRPEL2, SAXO6, RTN4IP1,
TLK2, SNRNP25, IARS1, ANKRD17, DCUN1D4, CCDC68, PDZD2, MREG, TRIM13, MOV10, RCOR3, KBTBD11, CMTM7, MIB1, NUP205, HACD1, RANBP2, NUCB1, ABCB10, PES1, SLC2A8, FMO4, TNNC2, BANP, TGIF2,
SH3PXD2A, EPOR, VHL, TPSG1, APOL6, IVL, PTGER1, MSS51, CCDC60, ENPP1, GC, BEND4, ST6GALNAC3, SPATA19, SMARCC2, GATD3, PRDM9, CHRAC1, NUPR2, FSCN2, SLC22A13, CCDC148, BTN3A2, INTS13, FAM3D,
NEURL3, CLEC4A, EMILIN3, SORCS1, CACFD1, C4orf33, TUSC2, TMEM71, TP53RK, HOXC9, TSPAN11, TLL2, FBXO39, ACBD6, LAGE3, TDRKH, SNRNP27, PLEKHJ1, MOSPD3, YJU2, AP1AR, KLHL15, RFX2, FOXO6, TMEM216,
NPHS1, TPD52L1, RFC4, AHSG, UMPS, AMBP, CYB5B, SPRY2, SULT1B1, BAG6, TNFAIP6, ERG, AXIN1, SPHK2, RAP2A, SPCS2, AMMECR1, PCBP4, UBE2G1, ITM2C, FIS1, MGAT1, PURB, ASAH2, LAT2,
PLAAT4, PLXNA3, RNF6, GDE1, ERP44, RAB3A, CBLC, TMEM171, TTC39A, RCBTB2, DIXDC1, DNER, SOX5, PAK6, TRMT1, POLD2, ANKRA2, BCL11B, CPEB1, RPS26, LHFPL2, AP3M1, PBXIP1, UFM1, LONP1,
LARP1B, EYA4, SPR, B3GNT5, ECHDC3, BIRC6, SFXN3, UNC13B, TTC39C, TMTC1, PRICKLE2, RNF213, LYSMD2, MEOX1, MCFD2, CDH11, BCHE, ANGPT2, ITGB6, PAFAH1B1, TNFRSF10A, ADRA1D, ATG5, FKBP11, DRD4,
CYSLTR1, CCL22, POLD1, AP2B1, MAP1A, ADCY3, FNIP1, USF2, BICD1, KCNAB2, PCSK1, UBA2, TRAK2, FBXL20, MRPL17, SKI, HNRNPC, AHCTF1, NMT1, CUX2, PDCL3, RCC2, SYTL2, MTRR, GNB5,
PRPF19, RAMP3, NDUFA1, DPYS, PEX13, TMTC4, SLMAP, TNRC6B, TCP11L2, AP2M1, CCR9, ST3GAL2, EMILIN2, CAPN6, BET1L, OS9, DDX39B, CCNI, CXCL6, NAGK, NUAK1, B4GALT6, ADI1, PHTF2, SLC46A2,
ZNF622, ZNF7, POU5F2, MDFI, SRL, PCDHB11, HSH2D, PCDH20, URB1, FBXL2, ZNF282, LCA5, GGACT, MIR23B, ARL13B, ZNF84, CRHR1, SDE2, LRTM2, NRG3, GNG13, ZFP57, DDX41, C6orf62, CCDC125,
STARD3, BCLAF1, RRP8, CRYBA2, FBXO42, NFXL1, FAM89B, VRK3, RSPO2, BMP8B, AMBRA1, PIGB, PLPPR4, STYK1, PHF12, CNRIP1, CHSY3, C8orf58, UBOX5, STK32A, ABRACL, CENATAC, MKX, ZCCHC3, VMA22,
PCLO, DDX49, UNK, RBMX2, NTPCR, MLANA, UNC5CL, UHRF2, TTC33, SYCP3, CILK1, ISCA1, NKX2-5, OXR1, GBX2, RAB6A, MIR22HG, GFM1, RPL4, DDHD1, EPRS1, ULK1, SCAF11, CGRRF1, KPNA1,
PCF11, CDC42SE1, MXD4, NPEPPS, RDH10, NDUFB6, SLC39A11, DLD, PJA2, TPST1, PLIN4, DYRK1A, LAT, TCOF1, WNT10B, IMPACT, LPGAT1, LONRF3, SLC16A4, ISOC1, RPS9, PDZK1, TRADD, PRKAA2, PIK3CD,
SMAD9, AKR1B10, AEBP1, SPATA7, TCF21, ZFR, SETD5, WAS, KCNE3, SUV39H1, PIK3C3, BST1, RPL28, FZR1, VPS13A, FLRT3, BCL2L13, THYN1, TMBIM1, SGPL1, WDR46, EIF4E2, FZD6, BMP2K, RNF145,
ERAP1, MUM1, LARP6, IGF2BP3, CACNB3, TOMM70, TRAM1, NR2C1, TFB1M, GABRA5, XCL1, GJB3, SEC23A, SMN1, DNAJC5, ARL5A, PPM1G, KAT6B, GTF2B, ELOVL7, SEMA4A, PDSS1, ERCC4, HLA-DOB, CHMP1A,
ARMCX5, KRT85, SYNGAP1, CD200R1, DCAF17, ZBTB49, AMY2B, PRR18, MAP1S, SNAPC2, DCAF4, GUCA2A, ARV1, KCNC4, GZMM, FYTTD1, CARF, TMEM203, PRDM4, NR2E1, CIAO1, NDUFAF3, TIMM50, SPTSSA, WRAP53,
FBXO4, PNMA2, BKGD, LYRM2, KTI12, ABCC12, EIF1B, DDHD2, CBX8, BUD13, SLC4A1AP, GCOM1, ZBTB35, LRRC40, ARL6IP6, IFT52, YIF1B, GPATCH3, SENP3, SH3BP5L, DUS3L, PARS2, MON1A, DYNLT2, ABCB8,
NOP2, NUDT2, TANGO2, PPIL6, PRKG1, STC1, RPL12, SERPINA5, PTGES2, ATL2, LIMK1, NDUFB8, AGTPBP1, RFK, KHDRBS1, CUL1, FAM228A, FMOD, MIR193B, GDI1, AGPS, GPC4, KLK6, ANP32B, MFHAS1,
AUTS2, UAP1, NXF1, POLH, EPSTI1, PPP5C, ATOX1, SP5, SLC39A7, TNFSF14, PCOLCE2, GTF3C2, MLPH, FRK, PACSIN2, COL13A1, NEBL, HRH1

Gene list: Atrophy
Link: http://ctdbase.org/detail.go?type=disease&acc=MESH:D001284
